Phenotype: endocytosis restricted to old cell end
Species: Schizosaccharomyces pombe
Database: PomBase single-locus phenotype annotations
Description: A cellular process phenotype observed in the vegetative growth phase of the life cycle in which endocytosis occurs only at the old end of the cell during interphase of the mitotic cell cycle. Normally, endocytosis takes place at the old cell end throughout interphase, and also at the new end after NETO.
Identifier: FYPO:0006340
Synonyms: endocytosis abolished at new cell end; endocytosis restricted to old cell end during interphase of mitotic cell cycle; endocytosis restricted to old cell end during mitotic interphase; endocytosis restricted to old cell end during vegetative growth; endocytosis restricted to old cell tip
Parent terms: is a abnormal endocytosis during vegetative growth

Genes whose perturbation gives this phenotype (1):
- tea2 (kinesin family plus-end directed microtubule motor Tea2): tea2delta (deletion, microscopy) PMID:16141239
